Organism: Homo sapiens
Source: Enrichr library Reactome 2022
Set type: genes taking part in a curated pathway
Resource: https://reactome.org/download-data

Genes (24):
NRAS PIK3R1 SHC1 CDC37 PIK3CA ERBB3 GRB2 NRG1 EREG EGFR NRG2 NRG4 NRG3 BTC HBEGF HSP90AA1 HRAS PLCG1 ERBB4 ERBB2 PIGU ERBIN EGF SOS1

Set: Signaling By ERBB2 KD Mutants R-HSA-9664565
